Organism: Mus musculus
Source: Gene Ontology annotations
Aspect: biological process
Evidence codes: IBA biological aspect of ancestor; IEA electronic annotation; IMP mutant phenotype; ISO sequence orthology

Genes annotated directly (7):
- Rps19 (ribosomal protein S19): involved in, ISO
- Ercc2 (excision repair cross-complementing rodent repair deficiency, complementation group 2): acts upstream of or within, IMP PMID:23562818
- Bysl (bystin-like): acts upstream of or within, IMP PMID:17242206
- Utp4 (UTP4 small subunit processome component): involved in, IEA; IBA
- Gtf2h5 (general transcription factor IIH, polypeptide 5): acts upstream of or within, IMP (occurs in brain) PMID:23562818
- Utp6 (UTP6 small subunit processome component): involved in, IEA; IBA
- Slx9 (SLX9 ribosome biogenesis factor): involved in, IEA

Genes annotated directly: involved in, IBA (17):
Aatf, Dcaf13, Fcf1, Heatr1, Ngdn, Nol10, Pwp2, Rps13, Rps16, Rrp36, Tsr1, Tsr2, Utp23, Utp25, Utp3, Wdr43, Wdr46

Further genes annotated to more specific terms (13):
- Abt1 (activator of basal transcription 1)
- Utp20 (UTP20 small subunit processome component)
- Noc4l (NOC4 like)
- Rrs1 (ribosome biogenesis regulator 1)
- Rpp40 (ribonuclease P 40 subunit)
- Rrp9 (ribosomal RNA processing 9, U3 small nucleolar RNA binding protein)
- Rcl1 (RNA terminal phosphate cyclase-like 1)
- Pdcd11 (programmed cell death 11)
- Kri1 (KRI1 homolog)
- Utp18 (UTP18 small subunit processome component)
- Tbl3 (transducin (beta)-like 3)
- Nop9 (NOP9 nucleolar protein)
- Rps21 (ribosomal protein S21)

GO term: maturation of SSU-rRNA from tricistronic rRNA transcript (SSU-rRNA, 5.8S rRNA, LSU-rRNA)
Any process involved in the maturation of a precursor Small SubUnit (SSU) ribosomal RNA (rRNA) molecule into a mature SSU-rRNA molecule from the pre-rRNA molecule originally produced as a tricistronic rRNA transcript that contains the Small Subunit (SSU) rRNA, 5.8S rRNA, and the Large Subunit (LSU) in that order from 5' to 3' along the primary transcript.
Identifier: GO:0000462
Parent terms: is a maturation of SSU-rRNA
Child terms with annotated genes: endonucleolytic cleavage in ITS1 to separate SSU-rRNA from 5.8S rRNA and LSU-rRNA from tricistronic rRNA transcript (SSU-rRNA, 5.8S rRNA, LSU-rRNA) (9); endonucleolytic cleavage to generate mature 3'-end of SSU-rRNA from (SSU-rRNA, 5.8S rRNA, LSU-rRNA) (1); endonucleolytic cleavage to generate mature 5'-end of SSU-rRNA from (SSU-rRNA, 5.8S rRNA, LSU-rRNA) (5); endonucleolytic cleavage in 5'-ETS of tricistronic rRNA transcript (SSU-rRNA, 5.8S rRNA, LSU-rRNA) (9)
